Gene list: endocardium
Species: Danio rerio
Database: FishEnrichr library Anatomy GeneRIF
Set type: genes linked to the term through PubMed papers that mention both

Genes (18):
krit1, 192346, tmsb4x, ahr2, bmp4, heg1, notch1a, klf2a, npnta, serpine1, has2, fbn3, nr2f1a, cemip2, crip2, acvrl1, notch1b, actc2
